# protein tag activity

Organism: Arabidopsis thaliana
Source: Gene Ontology annotations
Aspect: molecular function
Evidence codes: IBA biological aspect of ancestor; IDA direct assay; IEA electronic annotation; IPI physical interaction

A molecular function exhibited by a protein that is covalently attached (AKA tagged or conjugated) to another protein where it acts as a marker, recognized by the cellular apparatus to target the tagged protein for some cellular process such as modification, sequestration, transport or degradation.

Genes annotated directly (5):
- KAI2 (alpha/beta-Hydrolases superfamily protein): enables, IPI with AT5G57710 PMID:32434855
- SUMO1 (small ubiquitin-like modifier 1): enables, IDA PMID:16740136; IBA; IEA
- SUMO2 (small ubiquitin-like modifier 2): enables, IDA PMID:16740136; IBA; IEA
- SUMO3 (small ubiquitin-like modifier 3): enables, IDA PMID:16740136; IBA
- SUMO5 (small ubiquitinrelated modifier 5): enables, IDA PMID:16740136; IBA

Genes annotated directly: enables, IBA (32):
ATG12A, RUB1, AT5G09340, UBQ13, UBQ1, AT5G55855, AT2G45695, UBQ11, UBL5, AT2G36170, UBQ12, UBQ9, AT1G53930, AT5G55856, AT3G45180, UBQ4, AT1G53980, AT5G48710, AT1G23410, UBQ6, UBQ14, RUB3, UBQ7, APG12B, AT1G53945,
UBQ10, UBQ3, AT3G61113, UBQ5, UBQ8, AT1G53950, AT5G48700

Identifier: GO:0031386
Synonyms: protein tag; ubiquitin-like protein modifier
Parent terms: is a molecular tag activity
